ZDHHC18
Homo sapiens, miEAA, miRTarBase mature

microRNAs (45):
hsa-miR-550a-3-5p, hsa-miR-4423-3p, hsa-miR-4736, hsa-miR-5697, hsa-miR-6880-5p, hsa-miR-7157-5p, hsa-miR-548f-5p, hsa-miR-338-3p, hsa-miR-19a-3p, hsa-miR-2682-5p, hsa-miR-19b-3p, hsa-miR-1295b-5p, hsa-miR-6851-5p, hsa-miR-1297, hsa-miR-548aj-5p, hsa-miR-6511a-5p, hsa-miR-449c-5p, hsa-miR-26b-5p, hsa-miR-34b-5p, hsa-miR-6771-3p, hsa-miR-1468-3p, hsa-miR-3130-5p, hsa-miR-498-5p, hsa-miR-550a-5p, hsa-miR-661,
hsa-miR-1271-3p, hsa-miR-3116, hsa-miR-3689d, hsa-miR-1910-3p, hsa-miR-1202, hsa-miR-548aw, hsa-miR-4465, hsa-miR-5006-5p, hsa-miR-548x-5p, hsa-miR-6893-5p, hsa-miR-940, hsa-miR-26a-5p, hsa-miR-548g-5p, hsa-miR-4310, hsa-miR-3972, hsa-miR-3665, hsa-miR-3194-5p, hsa-miR-1912-3p, hsa-miR-6808-5p, hsa-miR-4482-5p
